intercalary heterochromatin
Homo sapiens, Harmonizome dataset COMPARTMENTS Text-mining Protein Localization Evidence Scores

Any of the regions of heterochromatin that form a reproducible set of dense bands scattered along the euchromatic arms in polytene chromosomes. (Gene Ontology, GO_0005725)

Set type: cellular component
Association: protein-cellular component associations from automated text-mining of biomedical literature
Measurement: association by text-mining

Genes (12):
LGALS4 CHRNE MSL2 RING1 AGO1 FBXO17 SARS1 SERPINA6 AGO2 H3-7 H3-3A H3-3B
